ZNF439 (zinc finger protein 439)
Homo sapiens, ChEA3 tissue library, upper GI

Content: genes co-expressed with the factor in samples of this tissue

Co-expressed genes (300):
RP11-29H23.5, RPS7P15, RP11-47G4.1, CTD-2533K21.1, RP3-522D1.2, RP4-728D4.3, FAM86GP, LAMTOR5P1, NTN5, SERBP1P1, KLHL27, TARS3, CDK14, RP11-428L21.2, GPR143, ABCB7, RP3-403A15.1, UVSSA, NOP56P2, ARGFX, ZNF248, RPL23AP55, AMER3, SOHLH2, RPL21P133,
SNRPCP13, UBA52P3, RHD, RADX, NDUFA9P1, SNAPC1, POLN, AC138517.6, ANKRD55, RP11-266L9.1, RBM28, ZBTB8A, FNBP1P1, BEST1, HSPB2-C11orf52, U2AF1L4, CH17-164J11.1, POM121L1P, BCLAF3, RUNDC3A, WDR55, ZDHHC17, C2orf15, LIMS2, RP11-32P22.1,
COL26A1, ADRB3, MRPL22, KRTAP5-7, NRBF2P3, SPMIP3, NF1P9, AQP11, RP11-1084J3.1, KRT90P, TMEM14B, EEF1DP4, PRDM13, AC002543.2, SERPINI1, SPDYE22P, C11orf21, ALOX12P2, CASP16P, TOGARAM1, AC005189.6, TRMT112P6, RAB15, CTD-2547L16.3, PAICSP4,
U40455.1, TMPRSS9, ACSM4, CH17-248H7.3, RPS4XP4, GTF2B, DMRT2, RP11-341D18.6, TNN, AC002366.3, RHAG, RP11-453D16.2, RPS20P35, DNAJB4, ZNF451, C22orf39, GNGT2, CR1L, EPB42, ZC3H11A, ST7, RAB2B, NTAN1P3, GAPDHP76, PPIAP31,
HADHAP1, HECW2, CLMP, RP11-385J1.3, KLF1, CICP11, HMBS, BPIFC, CNRIP1, DUXAP7, PREX2, EEF1A1P30, AP002962.1, C6orf120, ZNF544, FBXO3, USP9YP4, GCM1, HBBP1, LRRC17, RP11-701I24.1, NPM1P39, RNF115, CD37, RPS15AP11,
TRIM60P18, AC009237.8, AMY1A, RP11-1070A24.1, ALAS2, GABRB1, ZNF667, DNAAF6, SCN2B, GGNBP1, RP11-271C24.3, TBC1D29P, RBSN, TMX3, TAF11, TENT2, CTSO, ZNF962P, PHOSPHO1, UBE2O, NOS3, RPL7P19, ASZ1, GPR37, HOXB4,
NPHP3, SNCAIP, TSPAN32, RP11-195F19.5, ZNF556, FLCN, SLC67A1-AS, FAM217A, ZNF8, INHCAP, HSPB2, MILR1, YPEL4, PLA2G15, HAMP, CA13, SPACA7, GYPA, VCPIP1, ARL4A, MYO18A, ZC3H12D, CD248, ZSCAN10, RP11-252A24.2,
TMCC2, SELENBP1, SECISBP2, PCP2, SS18L1, C5orf63, KSR1, STK36, RIPOR3, LPAR4, PSMB4, RPL7AP8, TENT5C, HBQ1, SEPTIN7P2, IMPDH1P10, NPM1P33, SETP9, EEF1E1, GLRX5, RP11-34P1.1, MED10, FBXL20, SLC25A39, MMS22L,
KCNA7, FABP7, MCEE, CTD-2521M24.4, SEPTIN14, ATG4A, ATP8B3, AMY1B, GNPTG, TMEM186, NT5DC4, AHSP, CTF1, CTD-2021A8.3, PGS1, DNASE1L3, ICE2, GJA9, SIPA1L2, RP11-386M24.4, CDKL5, ELK3, NUGGC, METTL21EP, RPL12P10,
MRPS35, ZNF788P, LRRC57, ARG1, USP29, RNF123, TRIM58, RNF114, KEL, HPS1, MED11, RP11-267M23.6, STX17, ZNF232, CYP4X1, GYPB, KCNN3, RPL31, TCL1A, ANKRD16, WWC2, ADAMTS19, CEMP1, ACP1, CTC-512J12.7,
OR10AA1P, RP11-114G11.3, AD000671.6, SOX7, DLC1, ANKRD26P1, ACMSD, LRRC10, TMEM39A, MBD5, TIAL1, KCNJ10, AKTIP, ZNF623, LRRC74B, SLC4A1APP2, CCNB3P1, DAB1, RP11-467J12.3, LYL1, GALNT1, ZSWIM5P2, SLC25A37, EFS, RP11-318K12.1,
MTND2P16, PAIP1P1, RPL34P17, LGALS17A, AC000095.12, CRPPA, ZNF37BP, ZNF558, RPL12P39, RP5-1174J21.2, DDX53, ATP5MG, EIF1AXP1, PELI2, ZNF630, RP11-578F21.1, AC010240.2, NAA30, RP11-326C3.16, FECH, ZNF195, RAC1P4, POLR1C, UBA52P5, RP11-158M2.6
